Organism: Mus musculus
Source: MouseCyc, ConsensusPathDB

Genes (4):
Galk1, Galk2, Galt, Gale

Pathway: Leloir pathway
